# PMC8409086-JEV2-10-e12138-s004.xlsx-HEK DG And Chitosan-Unnamed 6 EPHA3

Organism: Homo sapiens
Source: Enrichr library Rummagene kinases
Set type: gene sets mined from supplementary tables of open-access papers
Resource: https://rummagene.com/

Genes (98):
- ACTG2 (actin gamma 2, smooth muscle)
- ALB (albumin)
- ALDOC (aldolase, fructose-bisphosphate C)
- ANO6 (anoctamin 6)
- ARPC2 (actin related protein 2/3 complex subunit 2)
- ARPC4 (actin related protein 2/3 complex subunit 4)
- BAG5 (BAG cochaperone 5)
- BLVRA (biliverdin reductase A)
- CALML5 (calmodulin like 5)
- CDC50A (cell division cycle 50 P4-ATPase accessory subunit A)
- CHMP2A (charged multivesicular body protein 2A)
- CHMP2B (charged multivesicular body protein 2B)
- CHMP4C (charged multivesicular body protein 4C)
- CHMP6 (charged multivesicular body protein 6)
- CLDN6 (claudin 6)
- CLDND1 (claudin domain containing 1)
- CTNNB1 (catenin beta 1)
- CTNND1 (catenin delta 1)
- CYFIP1 (cytoplasmic FMR1 interacting protein 1)
- DNPH1 (2'-deoxynucleoside 5'-phosphate N-hydrolase 1)
- DUSP14 (dual specificity phosphatase 14)
- EHD1 (EH domain containing 1)
- EPHB2 (EPH receptor B2)
- FERMT2 (FERM domain containing kindlin 2)
- FLOT1 (flotillin 1)
- FLOT2 (flotillin 2)
- FLVCR1 (FLVCR choline and heme transporter 1)
- GIPC1 (GIPC PDZ domain containing family member 1)
- GJA1 (gap junction protein alpha 1)
- GJC1 (gap junction protein gamma 1)
- GNA11 (G protein subunit alpha 11)
- GNAQ (G protein subunit alpha q)
- GOT1 (glutamic-oxaloacetic transaminase 1)
- GPM6B (glycoprotein M6B)
- GRK6 (G protein-coupled receptor kinase 6)
- GSS (glutathione synthetase)
- H1-4 (H1.4 linker histone, cluster member)
- H2BC18 (H2B clustered histone 18)
- HGS (hepatocyte growth factor-regulated tyrosine kinase substrate)
- IST1 (IST1 factor associated with ESCRT-III)
- KRT19 (keratin 19)
- KRT27 (keratin 27)
- KRT32 (keratin 32)
- KRT33A (keratin 33A)
- KRT35 (keratin 35)
- KRT36 (keratin 36)
- KRT72 (keratin 72)
- KRT75 (keratin 75)
- KRT76 (keratin 76)
- KRT82 (keratin 82)
- KRT84 (keratin 84)
- KRT85 (keratin 85)
- KRT86 (keratin 86)
- LMNA (lamin A/C)
- LRRC15 (leucine rich repeat containing 15)
- LSR (lipolysis stimulated lipoprotein receptor)
- MYADM (myeloid associated differentiation marker)
- MYO1D (myosin ID)
- NCKAP1 (NCK associated protein 1)
- PACSIN3 (protein kinase C and casein kinase substrate in neurons 3)
- PKP1 (plakophilin 1)
- PSEN1 (presenilin 1)
- PSMD6 (proteasome 26S subunit, non-ATPase 6)
- PTP4A1 (protein tyrosine phosphatase 4A1)
- PTPN11 (protein tyrosine phosphatase non-receptor type 11)
- RAB12 (RAB12, member RAS oncogene family)
- RAB34 (RAB34, member RAS oncogene family)
- RAB3D (RAB3D, member RAS oncogene family)
- RAB8B (RAB8B, member RAS oncogene family)
- RARS1 (arginyl-tRNA synthetase 1)
- RTN3 (reticulon 3)
- SCAMP1 (secretory carrier membrane protein 1)
- SCAMP4 (secretory carrier membrane protein 4)
- SELENBP1 (selenium binding protein 1)
- SFN (stratifin)
- SLC16A10 (solute carrier family 16 member 10)
- SLC19A1 (solute carrier family 19 member 1)
- SLC1A4 (solute carrier family 1 member 4)
- SLC2A1 (solute carrier family 2 member 1)
- SLC39A14 (solute carrier family 39 member 14)
- SLC44A1 (solute carrier family 44 member 1)
- SLC44A2 (solute carrier family 44 member 2 (CTL2 blood group))
- SLC7A1 (solute carrier family 7 member 1)
- SLC7A2 (solute carrier family 7 member 2)
- SNX5 (sorting nexin 5)
- STXBP1 (syntaxin binding protein 1)
- STXBP2 (syntaxin binding protein 2)
- STXBP3 (syntaxin binding protein 3)
- TARS1 (threonyl-tRNA synthetase 1)
- TMED2 (transmembrane p24 trafficking protein 2)
- TPT1 (tumor protein, translationally-controlled 1)
- TPT1P8 (TPT1 pseudogene 8)
- TSN (translin)
- TSPAN14 (tetraspanin 14)
- TUBA1B (tubulin alpha 1b)
- VANGL1 (VANGL planar cell polarity protein 1)
- VPS25 (vacuolar protein sorting 25 homolog)
- VPS26A (VPS26 retromer complex component A)

Study: PMC8409086
